GO term: positive regulation of extracellular matrix constituent secretion
Species: Danio rerio
Database: Gene Ontology annotations
Description: Any process that increases the rate, frequency, or extent of the controlled release of molecules that form the extracellular matrix, including carbohydrates and glycoproteins by a cell or a group of cells.
Identifier: GO:0003331
Parent terms: is a regulation of extracellular matrix constituent secretion; is a positive regulation of extracellular matrix organization; is a positive regulation of secretion by cell
Regulates: positively regulates extracellular matrix constituent secretion
Aspect: biological process
Evidence codes: IBA biological aspect of ancestor; ISS sequence or structural similarity

Genes annotated directly (1):
- ier3ip1 (immediate early response 3 interacting protein 1): involved in, ISS; IBA
